negative regulation of cell cycle G1/S phase transition
Xenopus laevis, Gene Ontology annotations

Any signaling pathway that decreases or inhibits the activity of a cell cycle cyclin-dependent protein kinase to modulate the switch from G1 phase to S phase of the cell cycle.

Identifier: GO:1902807
Synonyms: down regulation of cell cycle G1/S phase transition; down-regulation of cell cycle G1/S phase transition; downregulation of cell cycle G1/S phase transition
Parent terms: is a negative regulation of cell cycle phase transition; is a regulation of cell cycle G1/S phase transition
Regulates: negatively regulates cell cycle G1/S phase transition
Child terms with annotated genes: negative regulation of G1/S transition of mitotic cell cycle (5)
Aspect: biological process
Evidence codes: IEA electronic annotation; ISS sequence or structural similarity

Genes annotated directly (3):
- apc.L (adenomatous polyposis coli L homeolog): acts upstream of or within, ISS
- cdkn2d.S (cyclin-dependent kinase inhibitor 2D S homeolog): acts upstream of or within, IEA
- cdkn2d.L (cyclin-dependent kinase inhibitor 2D L homeolog): acts upstream of or within, IEA

Further genes annotated to more specific terms (5):
ccnd1.L, fbxo31.L, fbxo31.S, prkdc.L, prmt2.L
